Organism: Homo sapiens
Source: Enrichr library DisGeNET
Set type: genes associated with a disease
Resource: https://www.disgenet.org

Genes (55):
- PCNA (proliferating cell nuclear antigen)
- GNAI2 (G protein subunit alpha i2)
- PRKCD (protein kinase C delta)
- MED7 (mediator complex subunit 7)
- MEN1 (menin 1)
- EGF (epidermal growth factor)
- GHSR (growth hormone secretagogue receptor)
- GIP (gastric inhibitory polypeptide)
- MC2R (melanocortin 2 receptor)
- CABLES1 (Cdk5 and Abl enzyme substrate 1)
- CDKN2A (cyclin dependent kinase inhibitor 2A)
- GNAS (GNAS complex locus)
- CRHR1 (corticotropin releasing hormone receptor 1)
- SP1 (Sp1 transcription factor)
- HDAC2 (histone deacetylase 2)
- HSP90AA1 (heat shock protein 90 alpha family class A member 1)
- GHRL (ghrelin and obestatin prepropeptide)
- DRD2 (dopamine receptor D2)
- SSTR2 (somatostatin receptor 2)
- RNU1-1 (RNA, U1 small nuclear 1)
- PCSK1 (proprotein convertase subtilisin/kexin type 1)
- SSTR5 (somatostatin receptor 5)
- EGFR (epidermal growth factor receptor)
- MGMT (O-6-methylguanine-DNA methyltransferase)
- DICER1 (dicer 1, ribonuclease III)
- AIP (AHR interacting HSP90 co-chaperone)
- SMARCA4 (SWI/SNF related BAF chromatin remodeling complex subunit ATPase 4)
- CIRBP (cold inducible RNA binding protein)
- NR2C2 (nuclear receptor subfamily 2 group C member 2)
- BRD2 (bromodomain containing 2)
- CDH23 (cadherin related 23)
- PCSK2 (proprotein convertase subtilisin/kexin type 2)
- GH1 (growth hormone 1)
- AVPR1B (arginine vasopressin receptor 1B)
- SLC20A1 (solute carrier family 20 member 1)
- TBX19 (T-box transcription factor 19)
- PPARG (peroxisome proliferator activated receptor gamma)
- SST (somatostatin)
- SCG5 (secretogranin V)
- PAX7 (paired box 7)
- CDKN1B (cyclin dependent kinase inhibitor 1B)
- NR3C1 (nuclear receptor subfamily 3 group C member 1)
- LINC02210-CRHR1 (LINC02210-CRHR1 readthrough)
- FGFR4 (fibroblast growth factor receptor 4)
- CRH (corticotropin releasing hormone)
- RNU1-4 (RNA, U1 small nuclear 4)
- KLK3 (kallikrein related peptidase 3)
- POU1F1 (POU class 1 homeobox 1)
- HSD11B2 (hydroxysteroid 11-beta dehydrogenase 2)
- PRL (prolactin)
- USP8 (ubiquitin specific peptidase 8)
- POMC (proopiomelanocortin)
- CCND1 (cyclin D1)
- NEUROD1 (neuronal differentiation 1)
- PRKAR1A (protein kinase cAMP-dependent type I regulatory subunit alpha)

Gene set: Pituitary-dependent Cushing's disease
